SON (SON DNA and RNA binding protein)
Homo sapiens, ChEA3 tissue library, muscle

Content: genes co-expressed with the factor in samples of this tissue

Co-expressed genes (300):
KMT2E, TRRAP, ZNF207, KMT2A, NIPBL, PRRC2C, NKTR, NFAT5, NR2C2, EP300, CDK12, PUM2, PHIP, MON2, BPTF, SETD2, EP400, NCOR1, DMTF1, SREK1, SYNRG, ANKHD1, POGZ, MYSM1, NSD3,
OGT, USP34, LATS1, SCAF11, KAT6A, PDS5B, CHD2, DICER1, ANKRD17, MKLN1, HNRNPU, SMG1, BRAF, KMT2C, HECTD4, CCNT2, CPSF6, YLPM1, SP1, SMG1P3, OGA, SPEN, SIN3A, NHSL2, ZNF587,
DHX36, ZNF326, NF1, WDR33, KANSL1, INO80D, ZNF655, ATAD2B, PBRM1, ALMS1, ARID1B, WDFY3, MARCHF6, ASH1L, SF3B1, AFF4, RBM39, RBM12B, RBM25, SFPQ, TASOR2, ZKSCAN8, RSF1, BOD1L1, TET2,
SMG1P1, ARID2, MDM4, NCBP3, CHD9, DCAF16, PHC3, BDP1, ZNF292, AC092881.1, UBR4, FAM120B, DDX17, DIP2C-AS1, NUP214, CNTRL, CEP95, CNOT1, TRIM33, QSER1, BAZ2B, CHD1, PNISR, SRSF10, LRRC37A4P,
TRIP12, HUWE1, PRP4K, NPIPB4, ZC3H11A, DENND11, ANKRD12, SMCHD1, TCF7, RBM5, DMXL2, HMBOX1, ATRX, RESF1, ZFC3H1, LPP, PAPOLA, JMJD1C, TAF1, ANKRD36, SYNE1, LIG3, PRR14L, UBR5, PAN3,
NUFIP2, SETD5, U2SURP, TTC28, TCF4, ARHGAP32, CENPC, LRRTM2, RP11-274B21.1, BIRC6, NPIPB5, UTRN, ZNF507, CREBBP, HIVEP1, POU2F1, BMPR2, NCOA6, CDK13, DIDO1, ATXN7, ABI2, PFN1P2, BCLAF1, ARID4B,
ZFYVE16, DDX6, GRK3, ALG13, ARHGAP26, ZNF721, NSD1, NAIP, TAC4, UBXN7, BTAF1, MED13L, AP000769.1, MLLT10, ZNF814, TCERG1, ANKFY1, LYST, PIKFYVE, USP42, ZNF141, HYCC2, RP11-157K17.5, TMEM168, STARD9,
RBM26, CRLF3, ADNP, MECP2, AKAP11, SENP6, PPP1R15B, PTBP2, MDN1, AGO2, AGO3, ZC3H13, VPS13B, LRCH1, ARL10, FARP2, RALGAPB, ANKRD36C, PRKDC, RIMKLB, DNAH1, MYCBP2, ZKSCAN1, SMG1P4, MAML1,
MARCHF1, MBTD1, ITPR2, PIAS1, LHFPL5, ATF7IP, PRDM2, ZNF704, UBN2, ANKRD36B, AKAP13, HELZ, GPATCH2L, TMEM33, ERC1, MED28, CPLANE1, CHD6, LCOR, CTDSPL2, NAA25, PAXBP1, BTBD7, EHMT1, MTCL2,
TNRC6A, RPL32P3, GAPVD1, AFDN, HEATR5B, TSHZ2, DGKH, PCNX1, MIDEAS, PPP6R3, NCKAP1L, RP11-188C12.2, PLEKHH2, DIP2A, ZNF587B, LRCH3, RP11-420A21.1, TAS2R30, WRN, RAB11FIP1P1, LRBA, SUZ12P1, SETX, LUC7L, RFX3,
ZNF609, ZMYM2, TRIM44, SEMA6A, NOTCH2NLA, ZNF789, ARID1A, FNIP2, RP11-351O1.4, TNRC6B, BMS1P1, FAT4, RLIMP1, KDM5A, HOOK3, CBL, ADGB, VPS13C, GDAP2, SMG1P5, RALGAPA1, SRSF11, CHD7, NPAT, EP400P1,
RAPGEF6, IFNK, HLA-DPB2, PHLPP2, ZBTB34, CTNND1, PRSS48, ZMAT1, NBPF12, DNHD1, TRA2B, FAM135A, C2CD5, AC124914.3, FRYL, PJA2, CCDC14, PHF12, MAP3K2, NUP153, SMC5, HNRNPH1, FNBP4, UVSSA, TAOK1
